abnormal vertebral artery morphology
Mus musculus, Mouse Genome Informatics, Mammalian Phenotype annotations of single-gene genotypes

any structural anomaly of the first branch of the left and right subclavian arteries that merge to form the single midline basilar artery; branches of the vertebral arteries supply the musculature of the neck

Identifier: MP:0011513
Parent terms: is a abnormal systemic artery morphology
Child terms with annotated genes: anastomosis between common carotid and vertebral artery (1); absent intracranial segment of vertebral artery (3); abnormal vertebral artery origin (7); abnormal vertebral artery topology (33); absent extracranial vertebral artery segment (3); additional anastomosis between intracranial vertebral arteries (9)

Genes whose perturbation gives this phenotype (11):
- Smpd4 (sphingomyelin phosphodiesterase 4): Smpd4<tm2b(KOMP)Wtsi>/Smpd4<tm2b(KOMP)Wtsi>
- Atp11a (ATPase, class VI, type 11A): Atp11a<tm1a(KOMP)Wtsi>/Atp11a<tm1a(KOMP)Wtsi>
- Adamts3 (ADAM metallopeptidase with thrombospondin type 1 motif 3): Adamts3<tm1b(KOMP)Wtsi>/Adamts3<tm1b(KOMP)Wtsi>
- Hoxd3 (homeobox D3): Hoxd3<tm1Mrc>/Hoxd3<tm1Mrc> PMID:7910549
- B9d2 (B9 protein domain 2): B9d2<tm1a(EUCOMM)Wtsi>/B9d2<tm1a(EUCOMM)Wtsi>
- Prmt7 (protein arginine N-methyltransferase 7): Prmt7<tm1a(EUCOMM)Wtsi>/Prmt7<tm1a(EUCOMM)Wtsi>
- Tulp4 (TUB like protein 4): Tulp4<tm1a(KOMP)Wtsi>/Tulp4<tm1a(KOMP)Wtsi> PMID:38115643; Tulp4<tm1a(KOMP)Wtsi>/Tulp4<+> PMID:38115643
- Rala (Ras like proto-oncogene A): Rala<tm1a(EUCOMM)Wtsi>/Rala<tm1a(EUCOMM)Wtsi>
- Dmxl2 (Dmx-like 2): Dmxl2<tm1a(EUCOMM)Wtsi>/Dmxl2<tm1a(EUCOMM)Wtsi>
- Zmynd11 (zinc finger, MYND domain containing 11): Zmynd11<em1(IMPC)Wtsi>/Zmynd11<em1(IMPC)Wtsi>
- Tcf7l2 (transcription factor 7 like 2, T cell specific, HMG box): Tcf7l2<tm1a(EUCOMM)Wtsi>/Tcf7l2<tm1a(EUCOMM)Wtsi>

Further genes annotated to more specific terms (38):
- Setd5 (SET domain containing 5)
- Cirsr (corepressor of RBPJ and splicing regulator)
- Polb (polymerase (DNA directed), beta)
- Cmip (c-Maf inducing protein)
- H13 (histocompatibility 13)
- Sh3pxd2a (SH3 and PX domains 2A)
- Pdzk1 (PDZ domain containing 1)
- Rpgrip1l (Rpgrip1-like)
- Cbx6 (chromobox 6)
- Trim45 (tripartite motif-containing 45)
- Crim1 (cysteine rich transmembrane BMP regulator 1)
- Traf6 (TNF receptor-associated factor 6)
- Xpnpep1 (X-prolyl aminopeptidase (aminopeptidase P) 1, soluble)
- Cfap53 (cilia and flagella associated protein 53)
- Chtop (chromatin target of PRMT1)
- Pth1r (parathyroid hormone 1 receptor)
- Tent5c (terminal nucleotidyltransferase 5C)
- Dhx35 (DEAH-box helicase 35)
- Coro1c (coronin, actin binding protein 1C)
- Npat (nuclear protein in the AT region)
- Slc5a7 (solute carrier family 5 (choline transporter), member 7)
- Kifbp (kinesin family binding protein)
- Mybphl (myosin binding protein H-like)
- Nsun2 (NOL1/NOP2/Sun domain family member 2)
- Ehbp1l1 (EH domain binding protein 1-like 1)
- Cert1 (ceramide transporter 1)
- Pierce1 (piercer of microtubule wall 1)
- Col4a2 (collagen, type IV, alpha 2)
- Cog6 (component of oligomeric golgi complex 6)
- Psph (phosphoserine phosphatase)
- Morc2a (microrchidia 2A)
- Gas2l2 (growth arrest-specific 2 like 2)
- Chst11 (carbohydrate sulfotransferase 11)
- Capza2 (capping actin protein of muscle Z-line subunit alpha 2)
- 1700067K01Rik (RIKEN cDNA 1700067K01 gene)
- Ltap1 (lipid transport auxiliary protein 1)
- Brd2 (bromodomain containing 2)
- Adcy9 (adenylate cyclase 9)
